Gene set: Subcapsular Cataract
Species: Homo sapiens
Database: Enrichr library GeDiPNet 2023
Set type: genes associated with a disease
Resource: http://gedipnet.bicnirrh.res.in/

Genes (15):
PITX2, CYP1B1, ABHD12, PAX6, ARL3, LRP5, UNC45B, ABHD5, FZD4, FOXC1, OAT, FOXE3, CHMP4B, ALMS1, OPA3
